GO term: mRNA metabolic process
Species: Xenopus tropicalis
Database: Gene Ontology annotations
Description: The chemical reactions and pathways involving mRNA, messenger RNA, which is responsible for carrying the coded genetic 'message', transcribed from DNA, to sites of protein assembly at the ribosomes.
Identifier: GO:0016071
Synonyms: mRNA metabolism
Parent terms: is a RNA metabolic process
Child terms with annotated genes: mRNA processing (238); mRNA catabolic process (76); histone mRNA metabolic process (9); mRNA transcription (2); mRNA modification (10); mRNA methylguanosine-cap decapping (9)
Aspect: biological process
Further genes annotated only to more specific terms: 316
Evidence codes: IEA electronic annotation; ISS sequence or structural similarity

Genes annotated directly (4):
- mtrex (Mtr4 exosome RNA helicase): acts upstream of or within, IEA
- ncbp1 (nuclear cap binding protein subunit 1): acts upstream of or within, ISS
- pnrc2 (proline rich nuclear receptor coactivator 2): acts upstream of or within, IEA
- tbrg4 (transforming growth factor beta regulator 4): acts upstream of or within, ISS
